Organism: Caenorhabditis elegans
Source: Gene Ontology annotations
Aspect: biological process
Evidence codes: IBA biological aspect of ancestor; IEA electronic annotation

Genes annotated directly (1):
- moc-3 (Molybdopterin-synthase sulfurtransferase): involved in, IEA; IBA

Genes annotated directly: involved in, IBA (9):
mpst-1 mpst-2 mpst-3 mpst-4 mpst-5 mpst-6 mpst-7 tut-1 tut-2

Further genes annotated to more specific terms (1):
mttu-1

GO term: tRNA wobble position uridine thiolation
The process in which a uridine residue at position 34 in the anticodon of a tRNA is post-transcriptionally thiolated at the C2 position. This process involves transfer of a sulfur from L-cysteine to position C2 by several steps.
Identifier: GO:0002143
Synonyms: tRNA wobble uridine thiolation; wobble position s2U biosynthesis
Parent terms: is a tRNA wobble uridine modification; is a tRNA thio-modification
Child terms with annotated genes: mitochondrial tRNA wobble position uridine thiolation (1)
